ACTH-secreting pituitary adenoma
Saccharomyces cerevisiae S288C, Alliance of Genome Resources disease annotations

A functioning pituitary adenoma that characterized by excess cortisol a primary cause of Cushing's syndrome.

Identifier: DOID:7004
Synonyms: ACTH Producing Pituitary Adenoma; ACTH-producing pituitary adenomas; ACTH-Secreting Pituitary Adenomas; Corticotroph Adenoma; Corticotroph Adenomas; corticotropinoma
Parent terms: is a functioning pituitary adenoma
Evidence codes: IEA electronic annotation

Associated genes (1):
- UBP5 (putative ubiquitin-specific protease UBP5): implicated via orthology, IEA based on USP8 (Hsa)
